hsa-miR-376a-5p
Homo sapiens, DIANA-TarBase v9

Targets supported by HITS-CLIP (2830):
AAGAB AAK1 AASS AATF ABCA2 ABCA5 ABCB7 ABCC5 ABCC8 ABCC9 ABCD3 ABCE1 ABHD16A ABHD2 ABHD6 ABI2 ABI3BP ABLIM1 ABR ABRAXAS2 ACACA ACADVL ACAT1 ACBD3 ACER2
ACER3 ACIN1 ACO2 ACP1 ACP2 ACSL1 ACSL3 ACSL4 ACSL6 ACTB ACTN1 ACTR2 ACTR3 ACTR8 ACVR1C ADAM10 ADAM22 ADAM9 ADAMTS1 ADAR ADAT2 ADCY1 ADCY8 ADCY9 ADCYAP1
ADD1 ADGRA3 ADGRB3 ADGRG1 ADGRG6 ADGRL1 ADGRL2 ADGRL3 ADGRV1 ADIPOR2 ADSS2 AFDN AFF2 AFF4 AFG3L2 AFTPH AGAP1 AGBL4 AGFG1 AGL AGO2 AGO4 AGPAT5 AHCTF1 AHCYL1
AHSA1 AIMP1 AK3 AK5 AKAP10 AKAP11 AKAP13 AKAP8 AKAP9 AKIRIN2 AKT3 ALAS1 ALDH1A3 ALDH1L2 ALDH5A1 ALG13 ALG3 ALMS1 AMBRA1 AMER2 AMOT AMPH AMY2B ANAPC13 ANAPC2
ANGPT2 ANK3 ANKFY1 ANKH ANKHD1 ANKHD1-EIF4EBP3 ANKIB1 ANKMY2 ANKRA2 ANKRD10 ANKRD11 ANKRD12 ANKRD13A ANKRD13C ANKRD17 ANKRD40 ANO3 ANO6 ANP32B ANTXR2 AOX1 AP1B1 AP1G1 AP2A1 AP3D1
AP3M1 AP3M2 AP5M1 APBA1 APC APC2 APEH APH1A API5 APLF APLP2 APOLD1 APP AQR ARAP2 ARB2A ARCN1 ARF6 ARFGAP2 ARFGEF1 ARFGEF2 ARFGEF3 ARFIP2 ARFRP1 ARG2
ARHGAP12 ARHGAP20 ARHGAP21 ARHGAP23 ARHGAP26 ARHGAP29 ARHGAP32 ARHGAP35 ARHGAP39 ARHGAP44 ARHGAP5 ARHGDIB ARHGEF10 ARHGEF12 ARHGEF37 ARHGEF40 ARHGEF9 ARID2 ARID3B ARID4A ARID4B ARID5B ARIH1 ARIH2 ARK2N
ARL14EP ARL4C ARL5B ARL6IP1 ARL6IP5 ARL6IP6 ARL8B ARMC1 ARMCX1 ARMCX2 ARMCX5 ARMCX5-GPRASP2 ARNT2 ARPC1A ARPC2 ARPC5 ARPIN ARPP19 ASAP1 ASAP2 ASB1 ASB13 ASB3 ASF1A ASH1L
ASNS ASPH ASPM ASPNAT ASXL3 ATAT1 ATCAY ATE1 ATF2 ATG10 ATG14 ATG2B ATIC ATL1 ATL3 ATM ATN1 ATOH8 ATOX1 ATP11B ATP1A1 ATP1A2 ATP1B1 ATP2A2 ATP2B1
ATP2B2 ATP2B3 ATP2B4 ATP5F1B ATP6AP1 ATP6AP2 ATP6V1A ATP6V1E1 ATP6V1G1 ATP8A1 ATP8A2 ATP9A ATP9B ATPAF1 ATR ATRN ATRNL1 ATRX ATXN1 ATXN2 ATXN2L ATXN7 B3GALNT1 B3GALT1 B3GLCT
B9D1 BAALC BACE1 BACH2 BAG4 BAHCC1 BARD1 BAZ1A BAZ2A BAZ2B BBS2 BBS4 BBS5 BBX BCAR1 BCAS1 BCAS2 BCL10 BCL11A BCL6 BCL9 BCL9L BCLAF1 BCR BDP1
BEND3 BEX4 BEX5 BHLHE22 BICD2 BIRC2 BIRC6 BIVM BIVM-ERCC5 BLMH BLTP1 BLTP2 BLTP3B BLVRA BMI1 BMP2 BMP8A BMPR2 BMS1 BNIP2 BOD1 BOD1L1 BORCS8-MEF2B BPGM BPNT1
BPNT2 BPTF BRAF BRAP BRCA1 BRD4 BRD8 BRINP1 BRIX1 BRMS1L BROX BRWD1 BRWD3 BSN BTAF1 BTBD10 BTBD3 BTBD8 BTG2 BTG3 BTRC C11orf87 C18orf32 C1orf21 C1QL3
C2CD2L C2orf81 C5orf15 C5orf24 C6orf89 CAAP1 CAB39 CAB39L CABP1 CABYR CACHD1 CACNA1C CACNA2D3 CACNB2 CACNB4 CACNG3 CACNG4 CACUL1 CACYBP CADM2 CADPS CALM1 CALM3 CALR CALU
CAMK2A CAMK2G CAMKV CAMSAP1 CAMSAP2 CAMTA1 CAND1 CAPRIN1 CAPZA1 CAPZA2 CAPZB CARF CARMIL1 CARNMT1 CASC3 CASD1 CASK CASP3 CAST CASZ1 CAVIN2 CBFA2T2 CBLN4 CBX5 CCAR1
CCDC110 CCDC112 CCDC117 CCDC136 CCDC171 CCDC47 CCDC6 CCDC85A CCDC88A CCDC90B CCNG1 CCNJ CCNT1 CCNT2 CCP110 CCPG1 CCSER2 CCT5 CCT8 CD47 CD59 CD99 CDC16 CDC40 CDC6
CDC73 CDH11 CDH18 CDH2 CDH20 CDH5 CDH6 CDIPT CDK1 CDK12 CDK17 CDK5R1 CDK5RAP3 CDK6 CDKAL1 CDKL3 CDS1 CDV3 CEL CELF1 CELF4 CELSR1 CELSR2 CENPC CENPF
CENPL CENPN CEP120 CEP126 CEP15 CEP170 CEP192 CEP350 CEP68 CEP95 CEP97 CERS2 CFAP57 CFL2 CHCHD7 CHD1 CHD2 CHD3 CHD4 CHD8 CHD9 CHGB CHI3L2 CHIC1 CHIC2
CHKA CHL1 CHM CHML CHMP2B CHN1 CHORDC1 CHRM3 CHST15 CHSY3 CIAO1 CIB1 CIBAR1 CIRSR CKAP5 CLASP1 CLASP2 CLCN4 CLCN7 CLINT1 CLIP1 CLMN CLN5 CLOCK CLPX
CLSPN CLSTN1 CLSTN2 CLTC CLUH CLVS2 CMAS CMTM4 CMTR1 CNDP1 CNIH1 CNKSR2 CNNM2 CNOT1 CNOT11 CNOT6 CNOT6L CNOT7 CNOT8 CNPY2 CNR1 CNST CNTN1 CNTN3 CNTN4
CNTN5 COBLL1 COG3 COG4 COG5 COL12A1 COL5A1 COLEC12 COLGALT2 COPA COPB1 COPB2 COPG1 COPS2 COPS3 COPS4 COPS8 COQ5 CORO2B COX11 COX14 COX5A COX6A1 CP CPD
CPEB2 CPEB3 CPLANE1 CPNE2 CPSF2 CPSF6 CRABP1 CRAMP1 CRBN CREB1 CREBBP CREBRF CREG2 CRIM1 CRIPT CRNKL1 CRTAC1 CRYBG1 CS CSDE1 CSE1L CSMD1 CSMD3 CSNK1E CSNK1G1
CSNK2A1 CSRNP3 CST3 CTCF CTNNA2 CTNNA3 CTNNB1 CTNND1 CTRC CTSB CTSH CTTNBP2 CTTNBP2NL CTXN3 CUL1 CUL2 CUL3 CUL4A CUL4B CUL5 CUX2 CXCL8 CXXC4 CXXC5 CYB5R4
CYBRD1 CYFIP1 CYFIP2 CYP27C1 CYRIA CYTH2 CZIB DAAM1 DAAM2 DAG1 DAP3 DAPK1 DAZAP1 DCC DCK DCLK1 DCP2 DCTN1 DCTN2 DCTN4 DCUN1D3 DDAH1 DDB1 DDHD1 DDHD2
DDI2 DDR1 DDR2 DDX1 DDX17 DDX19A DDX21 DDX47 DDX49 DDX50 DDX55 DDX6 DDX60 DEGS1 DEK DELE1 DENND5A DENND5B DEPTOR DFFA DGCR2 DGKA DGKB DGKI DHCR24
DHX30 DHX57 DHX8 DHX9 DIAPH1 DICER1 DIP2A DIP2B DIPK1A DIS3L2 DIXDC1 DLC1 DLG1 DLG2 DLGAP1 DLGAP4 DMD DMRTA2 DMWD DMXL1 DMXL2 DNAAF9 DNAH17 DNAH7 DNAJA2
DNAJB1 DNAJB5 DNAJC1 DNAJC12 DNAJC15 DNAJC21 DNAJC27 DNAJC3 DNAJC6 DNAL1 DNM1 DNM1L DNM2 DNMT1 DOCK1 DOCK3 DOCK7 DOCK9 DOP1A DOT1L DPM1 DPP10 DPP8 DPY19L3 DPY19L4
DPYD DRAM2 DSEL DST DUSP10 DUSP3 DUSP5 DUSP6 DUSP7 DVL3 DYNC1H1 DYNC1I1 DYNC1I2 DYNC1LI2 DYNC2H1 DYRK1A DYSF E2F6 EAPP ECD ECE1 EDEM1 EDEM3 EDN3 EEA1
EEF1AKMT2 EEF1D EEF2 EFCAB7 EFHC2 EFHD2 EFL1 EFR3A EGFR EGR3 EIF1AY EIF2AK1 EIF2AK3 EIF2S1 EIF2S3 EIF3E EIF3H EIF4EBP2 EIF4G1 EIF4G2 EIF4G3 EIF4H EIF5B EIF6 EIPR1
ELAC2 ELAPOR2 ELAVL1 ELF2 ELL2 ELOC ELOVL5 ELP1 ELP4 EMC1 EMP1 EMSY ENAH ENO2 ENPP2 ENSG00000125695 ENSG00000159239 ENSG00000167774 ENSG00000197991 ENSG00000203546 ENSG00000250349 ENSG00000251357 ENSG00000251569 ENSG00000254673 ENSG00000255330
ENSG00000255663 ENSG00000256206 ENSG00000256500 ENSG00000258653 ENSG00000258677 ENSG00000258790 ENSG00000258830 ENSG00000260342 ENSG00000260537 ENSG00000261732 ENSG00000264058 ENSG00000264187 ENSG00000265118 ENSG00000271741 ENSG00000273259 ENSG00000283321 ENSG00000283515 ENSG00000283761 ENSG00000283782 ENSG00000284292 ENSG00000284461 ENSG00000284989 ENSG00000285130 ENSG00000285238 ENSG00000285542
ENSG00000285625 ENSG00000285779 ENSG00000285791 ENSG00000285827 ENSG00000285837 ENSG00000285943 ENSG00000286015 ENSG00000287694 ENSG00000288640 ENSG00000288698 ENSG00000288725 ENSG00000288914 ENSG00000289517 ENSG00000291239 ENY2 EOGT EP300 EP400 EPAS1 EPB41L2 EPB41L4A EPB41L5 EPC1 EPC2 EPHA3
EPHA6 EPHA7 EPM2AIP1 EPN2 EPN3 EPOP EPRS1 EPS15L1 EPS8 ERAP1 ERC1 ERCC5 ERCC6L2 ERF ERGIC1 ERH ERI3 ERLEC1 ERMN ERO1A ERP29 ERVK3-1 ESCO1 ESD ESF1
ESYT1 ESYT2 ETNK1 ETV3 ETV5 EVI2A EVI5 EXOC5 EXOSC6 EXOSC9 EXT1 EXT2 F11R FAF2 FAM107B FAM117B FAM131A FAM131B FAM133A FAM135A FAM135B FAM13B FAM149B1 FAM162A FAM169A
FAM184A FAM193B FAM199X FAM20A FAM217B FAM219A FAM234B FAM43B FAM76B FANCI FAR1 FASN FAT1 FAT3 FAT4 FAXC FBH1 FBN1 FBN2 FBRS FBXL20 FBXL4 FBXO11 FBXO28 FBXO31
FBXO34 FBXO38 FBXO41 FBXO45 FBXW7 FCHO2 FEM1C FERMT2 FERRY3 FGD4 FGF9 FH FHL5 FIG4 FIGNL1 FIP1L1 FJX1 FKBP4 FKTN FLCN FLRT3 FLT4 FMNL2 FMO2 FMR1
FN1 FNBP1L FNBP4 FNDC3A FNDC3B FNIP2 FOS FOSL2 FOXF1 FOXG1 FOXJ2 FOXK1 FOXK2 FOXN2 FOXO3 FOXP2 FRAS1 FRMPD1 FRRS1L FRS2 FRY FRYL FSD1L FSTL1 FTSJ3
FUBP1 FURIN FUT8 FXYD6 FYN G2E3 G3BP1 GABARAPL2 GABBR1 GABPB2 GABRA1 GABRA2 GABRA3 GABRA4 GABRB2 GABRD GABRG1 GABRG2 GALNT13 GALNT16 GALNT18 GANAB GAP43 GART GATAD2B
GBA1 GBA2 GBF1 GBP3 GCC2 GDA GDAP1 GDAP2 GDF11 GDI1 GFOD1 GHITM GIGYF1 GIGYF2 GIT2 GLB1L2 GLG1 GLI2 GLOD4 GLS GLUD2 GLYR1 GMPS GNAI1 GNAI2
GNAS GNAZ GNL1 GNPDA1 GNPTAB GOLGA8A GOLGB1 GOLIM4 GOLPH3 GORASP2 GPAA1 GPATCH2 GPBP1 GPBP1L1 GPC1 GPC2 GPC6 GPD1L GPKOW GPM6A GPM6B GPN3 GPR12 GPR137C GPR155
GPR161 GPR180 GPR27 GPR52 GPR75 GPRASP1 GPRASP3 GPRC5A GPRIN3 GRB2 GREB1 GREM1 GRIA1 GRIA2 GRIN1 GRIN2A GRIN2B GRM1 GRM3 GRM5 GRSF1 GSK3B GSN GSTO2 GTF2E1
GTF2I GTF3C1 GTPBP2 GUCY1A1 GUCY1A2 GUCY1B1 GUF1 GULP1 GYS1 H1-10 H4C3 H6PD HABP4 HACD3 HARBI1 HAT1 HAUS2 HBP1 HCFC1 HDAC4 HDLBP HDX HEATR5A HEBP2 HECTD1
HECTD2 HECTD4 HEG1 HELLS HELZ HERC1 HERC4 HEXB HEXIM1 HHIP HIBCH HIF1AN HILPDA HIP1 HIPK1 HIPK2 HIPK3 HIVEP1 HIVEP2 HIVEP3 HK1 HMGCLL1 HMGXB3 HNRNPA0 HNRNPA2B1
HNRNPA3 HNRNPDL HNRNPH2 HNRNPH3 HNRNPK HNRNPL HNRNPLL HNRNPR HOOK3 HOPX HORMAD1 HOXC10 HPS3 HS6ST3 HSD17B10 HSDL2 HSP90AA1 HSP90AB1 HSP90B1 HSPA2 HSPA4 HSPA4L HSPA9 HSPBAP1 HSPH1
HTATSF1 HTR2A HTR5A HTT HUWE1 HYCC2 HYOU1 IARS1 IBTK ICA1 ICAM5 ICE1 IDE IER5 IFI16 IFNGR1 IFT140 IFT172 IFT20 IFT57 IGF1 IGF1R IGF2R IGLON5 IGSF3
IKBKB IKZF2 IL1B IL24 IL6ST ILK IMMP1L IMMT IMPA1 INA ING3 INIP INO80 INO80D INPP4A INPP5A INPP5B INPP5F INSIG2 INTS1 INTS10 INVS IPO8 IPO9 IPPK
IQCJ-SCHIP1 IQGAP1 IRAK4 IRF2BP2 IRF2BPL IRS2 ISCU ITGA2 ITGA6 ITGA8 ITGA9 ITGAV ITGB8 ITM2A ITM2B ITPR1 ITPRID2 IVD JADE1 JADE2 JAG1 JAGN1 JAK2 JAKMIP2 JAKMIP3
JAZF1 JKAMP KALRN KANK1 KAT14 KAT2B KAT6A KAT6B KATNAL1 KBTBD11 KBTBD11-OT1 KBTBD2 KBTBD3 KBTBD6 KCNA1 KCNA4 KCNAB3 KCNC1 KCNH1 KCNIP4 KCNJ3 KCNJ8 KCNMA1 KCNQ3 KCNQ5
KCTD20 KDM2A KDM2B KDM3B KDM4B KDM5D KDM6A KHDRBS2 KIAA0408 KIAA0513 KIAA1217 KIAA1549L KIAA1586 KIF13A KIF13B KIF16B KIF18A KIF1A KIF1B KIF1C KIF21A KIF22 KIF23 KIF26B KIF2A
KIF3A KIF3C KIF5B KIF5C KIFAP3 KIT KLF12 KLF2 KLF3 KLF6 KLF7 KLF9 KLHDC10 KLHDC4 KLHL1 KLHL2 KLHL23 KLHL24 KLHL4 KLHL5 KMT2A KMT2C KMT5B KPNA4 KPNB1
KRAS KRIT1 KRR1 KRT222 KSR2 KTN1 KY KYAT1 L1CAM L3MBTL2 LAMA1 LAMA2 LAMB1 LAMC1 LAMP2 LANCL1 LARP1 LARP4B LARS1 LATS1 LCA5 LCORL LDB2 LDLRAD3 LDLRAD4
LEMD3 LEO1 LETMD1 LGALS8 LGR4 LHX2 LIFR LIMCH1 LIN52 LIN54 LIN7A LINGO2 LINS1 LMBR1L LMBRD1 LMBRD2 LMNA LNPEP LNPK LOC122539214 LOC128125822 LONP2 LONRF1 LPCAT2 LPCAT3
LPGAT1 LPIN2 LPP LRCH2 LRGUK LRIG1 LRIG2 LRP1 LRP1B LRP4 LRP8 LRPPRC LRRC1 LRRC32 LRRC41 LRRC42 LRRC49 LRRC4C LRRC7 LRRCC1 LRRN1 LRRN3 LRRTM1 LRRTM4 LRTM2
LSM14A LSM3 LSMEM1 LSR LTA4H LTAP1 LTBP1 LTBP3 LTN1 LTV1 LUC7L3 LYN LYPD8 LYPLA1 LYSMD2 LYST LZIC MACF1 MACIR MADD MAGED2 MAGEE1 MAGI1 MAGI2 MAK16
MALSU1 MAN2A1 MANEA MANSC1 MAOB MAP1A MAP1B MAP2 MAP2K1 MAP2K4 MAP2K5 MAP3K2 MAP3K4 MAP3K5 MAP3K7 MAP4 MAP4K3 MAP4K4 MAP7 MAP7D1 MAP7D2 MAPK1 MAPK10 MAPK11 MAPK14
MAPK1IP1L MAPK8 MAPK9 MAPKAPK2 MAPKBP1 MAPRE1 MAPRE2 MAPRE3 MARCHF4 MARCHF5 MARCHF6 MARCHF7 MARCHF8 MARCKS MARCKSL1 MARK1 MARK3 MAT2A MATR3 MB21D2 MBNL2 MBOAT2 MCF2 MCF2L2 MCMBP
MCTS1 MCU MDM2 MDN1 ME1 ME2 MECOM MED12L MED13 MED23 MED29 MED6 MEF2C MEGF9 MEMO1 MET METAP2 METTL16 MFAP1 MFAP3L MFSD2A MGA MGAT5 MIA3 MICAL3
MICU3 MIER1 MIF MIGA1 MIMS1 MINDY3 MINK1 MIOS MIPOL1 MITF MKI67 MLLT10 MME MMP16 MMP2 MOB3B MOB4 MOBP MON2 MORC2 MORF4L2 MOSPD2 MOV10 MOXD1 MPC1
MPDZ MPHOSPH8 MPRIP MRFAP1 MRPL13 MRPL28 MRPL42 MRPL50 MRPL55 MRRF MSANTD3-TMEFF1 MSH2 MSI2 MT-CO2 MT-CYB MT-ND1 MT-ND4 MTCH2 MTCL2 MTDH MTIF2 MTM1 MTMR10 MTMR6 MTMR9
MTPN MTURN MXI1 MXRA5 MYCBP2 MYDGF MYEF2 MYLK MYNN MYO10 MYO5A MYO5B MYO9A MYOF MYOM2 MYT1L MZT1 N4BP2 NAA15 NAA25 NAA30 NAA35 NAA60 NAB1 NABP1
NACA NACC2 NADK2 NADSYN1 NAE1 NAP1L1 NAPA NAPEPLD NAV1 NBAS NBDY NBEA NBEAL1 NCALD NCAM1 NCAM2 NCBP2 NCBP3 NCKAP1 NCOA2 NCOA6 NCOA7 NCOR1 NDC1 NDFIP1
NDFIP2 NDNF NDST3 NDUFA7 NDUFAF1 NDUFB1 NDUFB10 NECAB1 NEDD4 NEDD9 NEFL NEGR1 NEK10 NELL1 NELL2 NEMF NEO1 NET1 NETO1 NETO2 NF1 NFASC NFAT5 NFATC3 NFE2L1
NFIA NFS1 NFU1 NFX1 NHLRC2 NIN NINL NIPA2 NIPBL NIPSNAP1 NIPSNAP2 NKAIN2 NKAPD1 NKRF NLGN1 NLK NLN NME1 NNT NOD1 NOL10 NOL4L NONO NOP10 NOP56
NOTCH4 NOVA1 NPAT NPC1 NPC2 NPLOC4 NPTN NPTX1 NR1D1 NR1D2 NR2C2 NR2F2 NR3C2 NR5A2 NRARP NRCAM NRDC NREP NRG3 NRIP1 NRXN1 NRXN3 NSA2 NSF NSFL1C
NSG2 NSUN3 NT5DC2 NT5DC3 NTM NTN4 NTNG2 NTRK3 NUBPL NUCB2 NUCKS1 NUDCD2 NUDT21 NUFIP2 NUP155 NUP85 NUP93 NUPR1 NUS1 NYNRIN OBI1 OCRL OGA OGDHL OGFOD3
OLA1 OLFM1 OPA1 OPHN1 OR5B2 OSBPL11 OSBPL1A OSBPL3 OSBPL6 OSBPL8 OSER1 OSMR OSTF1 OTUD1 OTUD7A OXA1L OXR1 P2RX7 P2RY12 PABPC1 PABPC3 PABPC4 PACRGL PAFAH1B1 PAICS
PAIP2 PALLD PALM2AKAP2 PALS2 PAM PAN3 PANK3 PAPOLA PAPOLG PARP14 PARP2 PATL1 PBX1 PBX2 PBX3 PCBP1 PCDH1 PCDH18 PCDH19 PCDH20 PCDH9 PCDHA1 PCDHA10 PCDHA11 PCDHA12
PCDHA13 PCDHA2 PCDHA3 PCDHA4 PCDHA5 PCDHA6 PCDHA7 PCDHA8 PCDHA9 PCDHAC1 PCDHAC2 PCDHB2 PCDHGC3 PCGF5 PCLO PCM1 PCMTD1 PCNA PCNX1 PCNX2 PCSK1 PDCD10 PDCD4 PDCD6IP PDE1A
PDE1C PDE3B PDE4D PDE7B PDGFC PDGFRA PDHB PDIA3 PDIA4 PDK1 PDLIM1 PDPR PDS5A PDS5B PDZD2 PECAM1 PEDS1 PEDS1-UBE2V1 PEG10 PELI1 PEPD PEX1 PFDN5 PGAM1 PGAP1
PGBD5 PHACTR1 PHACTR2 PHB1 PHC3 PHF10 PHF12 PHF20 PHF20L1 PHF3 PHF6 PHIP PHLDB2 PHLPP2 PHTF2 PI4KA PIAS2 PICALM PIERCE2 PIEZO1 PIGK PIK3C3 PIK3CB PIKFYVE PINK1
PJA1 PJA2 PKIA PKN2 PKP4 PLAA PLAG1 PLAGL1 PLAGL2 PLCD1 PLCH1 PLCL1 PLCXD3 PLD1 PLD6 PLEK PLEKHA8 PLEKHB1 PLK2 PLN PLOD1 PLP1 PLPPR4 PLPPR5 PLS3
PLTP PLXNA1 PLXNA2 PLXNA3 PLXNB2 PLXNB3 PLXNC1 PLXND1 PMP2 PMS1 PMS2 PNISR PNLIP PNN PNRC1 PNRC2 PODXL PODXL2 POGK POGZ POLDIP3 POLR2B POLR3A POLR3F POMGNT2
POMK POP7 PPA2 PPARA PPFIA1 PPFIA2 PPIF PPIL4 PPM1H PPME1 PPP1CC PPP1R10 PPP1R12A PPP1R21 PPP1R2B PPP1R7 PPP2R1B PPP2R5E PPP3CA PPP3CB PPP4R2 PPP4R3A PPP4R3B PPP4R4 PPP5C
PPP6C PPP6R1 PPT1 PPWD1 PRDM1 PRDM10 PRDM2 PRDM4 PRDM8 PRDX6 PRELID3B PREP PREX2 PRICKLE2 PRKACB PRKAG2 PRKAR1A PRKAR2B PRKCD PRKCG PRKCZ PRKD3 PRKDC PRKRA PRMT9
PRORP PROS1 PROSER1 PRP4K PRPF4 PRPF40A PRPF6 PRPF8 PRPS1 PRR5L PRRC1 PRRC2A PRRC2B PRRC2C PRSS1 PRSS2 PRUNE1 PRUNE2 PSAT1 PSD3 PSD4 PSIP1 PSKH1 PSMA1 PSMA3
PSMA5 PSMB5 PSMB7 PSMC6 PSMD1 PSMD11 PSMD12 PSMD14 PSMD5 PSMD7 PSME3IP1 PSME4 PTBP2 PTBP3 PTCD3 PTCHD1 PTEN PTGES3 PTGS2 PTP4A1 PTP4A2 PTPN13 PTPN4 PTPN9 PTPRB
PTPRD PTPRG PTPRJ PTPRR PTPRT PTPRZ1 PTS PUF60 PUM1 PUM2 PUM3 PURA PXK PYROXD1 QARS1 QKI QPCT QSER1 QTMAN R3HDM1 R3HDM2 RAB11FIP2 RAB12 RAB21 RAB22A
RAB23 RAB3B RAB3C RAB3GAP2 RAB3IP RAB4A RAB5B RAB6A RABEP1 RABGAP1 RABGEF1 RAD21 RAD23B RAD50 RAD54L2 RAE1 RAI1 RAI14 RALGAPA1 RALGAPB RALGPS2 RALYL RAN RANBP2 RANBP6
RAP1GDS1 RAP2A RAPGEF2 RAPGEF5 RASGEF1B RASGRF2 RASSF2 RASSF8 RB1CC1 RBBP4 RBBP9 RBFOX1 RBFOX2 RBFOX3 RBIS RBKS RBM12B RBM17 RBM25 RBM26 RBM27 RBM33 RBM39 RBM41 RBM48
RBM5 RBM7 RBM8A RBPJ RBSN RC3H1 RC3H2 RCC1L RCC2 RCN2 RECK RECQL REEP3 REEP5 RELN REPS2 REST REV3L RFTN1 RFX3 RFX7 RFXAP RGL1 RGPD5 RGPD6
RGS17 RGS4 RGS5 RGS6 RGS7BP RHOB RHOBTB3 RHOQ RHOT1 RICTOR RIF1 RIMKLA RIMS1 RING1 RINT1 RIOK3 RIPK2 RIPOR2 RLF RLIM RMI1 RND1 RNF103 RNF115 RNF128
RNF130 RNF138 RNF139 RNF141 RNF144A RNF152 RNF167 RNF180 RNF19A RNF19B RNF217 RNF220 RNF41 RNMT RO60 ROBO2 ROCK1 ROCK2 RORA RORB ROS1 RPAP2 RPAP3 RPGRIP1L RPIA
RPL11 RPL17-C18orf32 RPL19 RPL36A-HNRNPH2 RPLP0 RPRD1A RPRD2 RPS18 RPS19 RPS20 RPS23 RPS6KA5 RRAGC RREB1 RRP15 RSBN1 RSU1 RTEL1-TNFRSF6B RTN1 RTN3 RTN4RL1 RUFY2 RUNX1T1 RUSC1 RUVBL2
RWDD2A RWDD3 RWDD4 RYR2 SAMD12 SAMD4A SAR1A SARS1 SATB1 SATB2 SBF2 SBNO1 SC5D SCAF11 SCAF8 SCAMP4 SCAMP5 SCAP SCAPER SCARB2 SCCPDH SCD5 SCFD2 SCG2 SCHIP1
SCIN SCN1A SCN2A SCN2B SCN3A SCN8A SCN9A SCOC SCRG1 SCYL2 SCYL3 SDAD1 SDHB SEC16A SEC22A SEC23A SEC23IP SEC24A SEC24B SEC24C SEC31A SEC61A2 SEC62 SECISBP2 SECISBP2L
SEH1L SEL1L SELENOT SEMA3B SEMA3D SEMA4D SEMA4G SEMA6D SENP2 SENP3 SENP3-EIF4A1 SENP5 SENP6 SEPTIN11 SEPTIN4 SEPTIN7 SERBP1 SERINC1 SERPINA3 SERPINB1 SERPINB4 SERPINI1 SESN3 SESTD1 SETD2
SETD3 SETD5 SETDB2 SEZ6L SF1 SF3A1 SF3A3 SF3B1 SF3B3 SFMBT1 SFT2D2 SGCZ SGPP1 SGTB SH2B3 SH3BGRL2 SH3D19 SH3GLB1 SH3PXD2A SHANK2 SHC3 SHOC2 SHPRH SIDT1 SIDT2
SIGLEC9 SIN3A SIN3B SIPA1L1 SIRAL1 SIX4 SKI SKIL SLBP SLC12A4 SLC12A5 SLC16A1 SLC17A5 SLC17A6 SLC18B1 SLC1A1 SLC1A2 SLC22A5 SLC23A2 SLC24A2 SLC24A3 SLC25A24 SLC25A28 SLC25A3 SLC25A37
SLC25A38 SLC25A40 SLC25A5 SLC2A13 SLC2A4RG SLC30A1 SLC30A4 SLC30A5 SLC30A7 SLC31A1 SLC35A3 SLC35B2 SLC36A4 SLC38A11 SLC38A2 SLC39A6 SLC40A1 SLC41A1 SLC41A3 SLC44A1 SLC45A4 SLC46A3 SLC4A10 SLC4A7 SLC5A3
SLC5A6 SLC6A1 SLC6A7 SLC71A1 SLC7A14 SLC8A3 SLF1 SLF2 SLIT2 SLITRK1 SLITRK2 SLITRK3 SLITRK4 SLK SLMAP SLU7 SMAD1 SMAD5 SMAP1 SMAP2 SMARCA2 SMARCA5 SMARCE1 SMC3 SMCHD1
SMG1 SMG7 SMG9 SMIM13 SMIM14 SMIM43 SMN1 SMN2 SMOC2 SMPDL3A SNAP91 SNAPC1 SNAPIN SNRNP200 SNRNP40 SNRPB SNTB2 SNTG1 SNURF SNX14 SNX18 SNX2 SNX25 SNX27 SNX3
SNX30 SNX6 SOCS5 SOCS6 SON SORBS1 SORBS2 SORL1 SORT1 SOS1 SOWAHC SOX4 SOX6 SP4 SPAG9 SPART SPAST SPATS2L SPCS3 SPECC1 SPECC1L SPEN SPG11 SPICE1 SPIDR
SPIN1 SPOCK1 SPOCK2 SPOUT1 SPPL2A SPPL3 SPR SPRED1 SPRYD4 SPTAN1 SPTB SPTBN1 SPTSSB SPTY2D1 SQLE SQSTM1 SREBF1 SREBF2 SREK1 SRGAP1 SRP14 SRPK1 SRPRA SRR SRRM2
SRSF11 SRSF4 SRSF5 SRSF7 SRSF9 SSB SSBP2 SSBP3 SSH1 SSH2 SSRP1 SSTR1 SSX2IP ST13 ST3GAL3 ST8SIA5 STAG1 STAM STAMBPL1 STARD13 STARD4 STAT1 STAT4 STAU2 STC1
STK10 STK17A STK24 STK39 STMN1 STRADA STRAP STT3A STT3B STX12 STXBP1 STXBP5L STXBP6 SULT4A1 SUN1 SUPT16H SUPT6H SUPV3L1 SUSD4 SUZ12 SV2B SVBP SYAP1 SYN1 SYNE1
SYNE2 SYNE3 SYNGAP1 SYNJ1 SYNJ2BP SYNM SYNPO SYNPR SYNRG SYPL1 SYT1 SYT11 SYT13 SYT16 SYT4 TAB3 TADA1 TADA2B TAF15 TAF1B TAF2 TAF3 TAF4 TAF4B TAF9B
TAFA1 TAGLN3 TANC2 TANGO6 TAOK1 TAOK3 TAP1 TASOR TASOR2 TBC1D12 TBC1D14 TBC1D23 TBC1D7 TBC1D9 TBCK TBK1 TBKBP1 TBL1X TBL1XR1 TBX3 TC2N TCEAL4 TCEAL7 TCERG1 TDRD1
TDRD3 TDRD7 TEAD1 TEK TENM1 TENM2 TENM3 TENM4 TENT2 TENT4B TERF2 TET2 TF TFAP2C TFDP2 TFG TFPI2 TFRC TGFBR1 TGIF1 THADA THOC2 THRAP3 THRB THY1
THYN1 TIA1 TIAM2 TICRR TIFA TIGD1 TIMM22 TIPRL TJP1 TLCD4-RWDD3 TLE4 TLK2 TM6SF1 TM9SF2 TMCC1 TMED10 TMED5 TMED7 TMED7-TICAM2 TMEFF1 TMEFF2 TMEM106B TMEM116 TMEM120B TMEM135
TMEM144 TMEM14A TMEM167A TMEM170B TMEM192 TMEM200C TMEM245 TMEM248 TMEM263 TMEM267 TMEM59 TMEM65 TMEM8B TMEM9 TMOD1 TMOD2 TMOD3 TMPRSS3 TMT1A TMX1 TMX2-CTNND1 TNFRSF11B TNFRSF6B TNFSF12-TNFSF13 TNIK
TNIP1 TNKS TNKS2 TNPO1 TNRC6B TNRC6C TNS1 TOP2A TOP2B TOR1AIP1 TP53BP1 TP53INP1 TPCN1 TPI1 TPP2 TPR TPT1 TPTEP2-CSNK1E TPX2 TRA2B TRAF6 TRAF7 TRAK1 TRAPPC13 TRAPPC4
TRAPPC9 TRHDE TRIM2 TRIM23 TRIM24 TRIM33 TRIM37 TRIM44 TRIM62 TRIP11 TRIP12 TRMT11 TRMT112 TRMT1L TRMT6 TRNAU1AP TRNT1 TRPM7 TRRAP TRUB1 TSC2 TSC22D1 TSC22D3 TSG101 TSLIG2
TSLIG3B TSNAX TSPAN13 TSPAN5 TSPAN7 TTBK2 TTC17 TTC19 TTC21B TTC28 TTC39B TTK TTLL11 TTLL7 TUBA1B TUBB2A TUBG1 TUBG2 TUBGCP2 TUBGCP5 TUT4 TUT7 TWF1 TXNL1 TYRO3
UBA1 UBA3 UBA5 UBAP2 UBASH3B UBE2D1 UBE2D2 UBE2D3 UBE2E1 UBE2E2 UBE2K UBE2L6 UBE2O UBE2W UBE3A UBL3 UBN2 UBP1 UBQLN2 UBR1 UBR2 UBR3 UBR4 UBR5 UBR7
UBTF UBXN4 UCHL3 UCK2 UFSP2 UGGT2 UGP2 UGT8 UHRF1 UNC119 UNC13A UNC13B UNC13C UNC5A UNC5D UNC79 UNC80 UPF3A UPF3B UQCR10 UQCRQ USH2A USO1 USP10 USP11
USP12 USP13 USP14 USP15 USP2 USP22 USP24 USP25 USP28 USP32 USP34 USP47 USP5 USP53 USP8 USP9Y UTP15 UTP18 UTP20 UTP6 UTRN UTY UVSSA VAMP7 VASH2
VAV2 VAV3 VCAM1 VCAN VCP VCPIP1 VEZF1 VEZT VMA12 VMP1 VPS11 VPS13A VPS13B VPS13C VPS26A VPS26B VPS29 VPS35 VPS37A VPS41 VPS50 VPS51 VPS54 VPS8 VSIG1
VXN WAC WASL WBP11 WDCP WDFY3 WDR1 WDR20 WDR35 WDR36 WDR45B WDR47 WDR55 WDR7 WFS1 WIPF3 WLS WNK1 WSB2 WTAP WWC3 WWP1 WWTR1 XIAP XKR4
XPNPEP3 XPO1 XPO4 XPO7 XPOT XPR1 XRCC1 XRCC5 XRN1 XRN2 YAP1 YES1 YIPF4 YIPF5 YLPM1 YME1L1 YOD1 YTHDC1 YTHDC2 YTHDF2 YTHDF3 YWHAB YY1 YY2 ZBBX
ZBED8L ZBTB10 ZBTB16 ZBTB18 ZBTB20 ZBTB26 ZBTB33 ZBTB34 ZBTB37 ZBTB4 ZBTB6 ZBTB7A ZC3H10 ZC3H12B ZC3H12C ZC3H14 ZC3H6 ZC3H7A ZC3H8 ZC4H2 ZDHHC16 ZDHHC17 ZDHHC20 ZDHHC21 ZDHHC5
ZDHHC6 ZEB2 ZFAND6 ZFHX3 ZFHX4 ZFP36L2 ZFP82 ZFX ZFY ZFYVE1 ZFYVE21 ZFYVE27 ZKSCAN1 ZKSCAN8 ZMYM2 ZMYM4 ZMYM6 ZNF106 ZNF142 ZNF148 ZNF177 ZNF180 ZNF200 ZNF224 ZNF234
ZNF24 ZNF260 ZNF280D ZNF281 ZNF292 ZNF304 ZNF322 ZNF324 ZNF354C ZNF365 ZNF382 ZNF385D ZNF407 ZNF410 ZNF430 ZNF431 ZNF462 ZNF488 ZNF506 ZNF507 ZNF510 ZNF516 ZNF518B ZNF532 ZNF559-ZNF177
ZNF568 ZNF585B ZNF597 ZNF608 ZNF609 ZNF624 ZNF626 ZNF629 ZNF638 ZNF639 ZNF654 ZNF664 ZNF667 ZNF675 ZNF70 ZNF704 ZNF721 ZNF780B ZNF790 ZNF827 ZNF84 ZNF892 ZNF92 ZNFX1 ZNHIT6
ZNRD2 ZNRF3 ZPR1 ZSCAN29 ZSWIM6

Targets supported by HITS-CLIP, Microarrays (143):
APPL2, TIGD2, EFCAB14, HNRNPAB, UGCG, GCA, ZCCHC10, KDM7A, PLEKHA1, CLPTM1, VMA21, GXYLT1, OSGIN2, RAB3GAP1, WDR17, STAT3, KPNA6, CRISPLD1, ZNF655, E2F7, MAD2L1, CCDC186, GLCE, UBN1, TMTC3,
TMX3, NEDD1, DDX60L, SPDL1, MDH1, LRRFIP2, RDH10, ATP6V1C1, TOP1, ADAM17, CCDC86, CTSS, NRBP1, DCP1A, PNPO, CCNE2, LRBA, PDHX, HSDL1, KPNA1, GFPT1, RPS6KA3, PKD2, RTN4, ATL2,
CEP70, KLF5, ECT2, SEC23B, HMGN3, ATP6V1B2, PPTC7, OGFRL1, SKP2, TULP4, RAB8B, ATP10D, AGO3, ERLIN2, YRDC, NAF1, FBXW11, PRKAA2, PIK3CA, TIMM21, NUP205, ABL2, UPF2, WBP2, PITRM1,
CSGALNACT2, ARRDC3, NCOA3, TOR1B, SIRT1, DENND6A, MCTP1, ZFYVE26, EIF2AK4, TMEM126A, FAM168A, CSRP2, GALNT11, AGPS, MID1, UBAP1, CRACD, USP54, COMMD2, VTA1, EDC3, RNF182, GMFB, MYH9, DSTYK,
EAF1, AP1AR, YAF2, UNKL, BIRC3, RPL7L1, STRN4, UGDH, STYX, OSBPL2, POLE3, MTMR2, AXL, DENND4A, OTOGL, GOLPH3L, KDSR, TCF12, RSPRY1, G3BP2, ZCCHC24, RAB31, ABRACL, CPEB4, KCTD12,
HADHB, PIGA, DENR, SLC7A11, KPNA5, CCDC138, RABGGTB, MED28, NAPG, MINDY2, RYBP, FEM1B, GDPD1, METTL23, SLC39A1, YPEL5, SLC38A1, THAP2

Targets supported by Microarrays (265):
PACSIN2, SPINK13, MMP14, OPN3, STX3, SERINC5, CA2, CCDC102B, HSPB3, BRI3BP, SLC7A5, ERAL1, HAUS6, PPP1R15B, TBC1D4, IL6R, EPHX1, C6orf141, KLHL15, GNE, EID3, LIMA1, TACC1, SLC39A14, SCML2,
MSC-AS1, RBAK, NIT2, VIPAS39, SUDS3, NAP1L2, NFE2L3, YEATS4, FLOT2, SDC4, GAREM1, SFR1, BRIP1, CTSD, OSGIN1, THAP5, LRRC8B, SNIP1, C4orf46, TDG, RRAGD, ATXN1L, SOAT1, RND3, NSUN2,
RBM42, MCCC2, SLC35A1, NHLRC3, MIS12, CCL2, PDP2, SNRPA1, CTNS, TNIP3, RHBDD2, LIPT1, NUCB1, DDIAS, ADK, ENPP5, NCR3LG1, TSLP, UBXN2A, PPIP5K2, ZFP69B, GCNT3, CHAMP1, ARL6, CLDN1,
INSIG1, PLS1, GXYLT2, STRN, TPD52, UBTD2, PTMA, SERPINB7, CCNYL1, NPY1R, GOLGA1, DTL, TVP23B, PANK4, KCNN2, COMMD8, B3GAT3, SLC39A10, EXTL3, STX5, SLC25A22, CHUK, PTGR3, FZD6, CTH,
APOOL, LRIG3, WASHC2C, SLC25A43, CHAC2, FRK, FBXL7, DNER, MUS81, NCAPH, MAD1L1, ORAI3, COL5A2, NUP50, CENPU, TWSG1, DNAAF4, FAM20B, ISOC1, STEAP2, UGT2B4, SLC38A7, PIP4K2A, TMEM117, ATAD1,
ZCCHC14, PHOSPHO2, NXPE3, C18orf54, SCML1, PPP1R3B, ARHGAP19, LACTB2, RRAS2, MAP3K8, TRIM28, SLC19A2, AKIRIN1, PDP1, PPP2R1A, SERPINB2, ZBTB41, HECTD3, TOM1, LRRC58, FGF2, PRKAR2A, SLC35A4, RPP30, YIPF3,
IRF2, SDE2, WDR37, POMGNT1, GAN, CENPK, SEPTIN10, CFI, ADGRF4, BZW1, CPED1, AHR, JUNB, C8orf48, BSDC1, TRAPPC1, SLC2A3, PNLIPRP3, BAG5, ANO5, PPM1D, HACD2, DNTTIP1, UHRF2, FSAF1,
H2BC21, CCN1, AP1M2, AQP9, MIPEP, TCIM, CTPS1, PAG1, NUDT15, GK5, TMEM102, TRMT2B, GEM, OIP5, CORO1B, TMEM38B, PTPN21, RAB33B, SDHAF3, ZHX1, OSR1, RASSF3, MELK, GIPC1, RPS6KB1,
MT1M, KRT80, YWHAE, MAZ, PAIP2B, LARS2, TET1, PEX19, PARP8, PTDSS1, CYP39A1, ZNF317, RNF168, TRMT10A, RHOBTB1, SNAP23, FDCSP, TNFAIP1, TXNDC16, CAMTA2, TNFSF13B, NAT10, CENPQ, H1-2, SNX16,
SAT1, TPK1, TTC32, EXOC2, BCL2L1, GIMAP2, ZNF280B, TNFAIP6, ITK, TFE3, ZNF45, RASEF, TMEM60, CCDC89, GASK1B, MFAP3, TPST2, MSC, ZNF805, ALG2, ZNF765, ITGA5, KIAA1549, RUSC2, SVIP,
MGST1, PLEKHM2, MRPS33, HMMR, IL7, LYRM7, ATP7B, TERF1, GPR85, PYGL, SPOPL, C1S, KLRC3, STRIP2, THUMPD1
